exertional dyspnea
Homo sapiens, Harmonizome dataset HPO Gene-Disease Associations

Link: http://compbio.charite.de/hpoweb/showterm?id=HP:0002875
Set type: phenotype
Association: gene-phenotype associations by mapping disease genes to disease phenotypes
Measurement: association by data aggregation

Genes (13):
- COX10 (cytochrome c oxidase assembly factor heme A:farnesyltransferase COX10)
- DNA2 (DNA replication helicase/nuclease 2)
- COX14 (cytochrome c oxidase assembly factor COX14)
- PET100 (PET100 cytochrome c oxidase chaperone)
- SFTPA2 (surfactant protein A2)
- COA5 (cytochrome c oxidase assembly factor 5)
- COX20 (cytochrome c oxidase assembly factor COX20)
- COX6B1 (cytochrome c oxidase subunit 6B1)
- JAK2 (Janus kinase 2)
- FASTKD2 (FASTK mitochondrial RNA regulator 2)
- CYB5R3 (cytochrome b5 reductase 3)
- TACO1 (translational activator of cytochrome c oxidase I)
- SH2B3 (SH2B adaptor protein 3)
